Cell type: Unrestricted somatic stem cell, Umbilical cord
Species: Mus musculus
Database: CellMarker 2.0
Cell Ontology: CL:0000723
Papers: Unrestricted somatic stem cells, as a novel feeder layer: Ex vivo culture of human limbal stem cells. Journal of cellular biochemistry 2017 (PMID 29087592)
Tissue: Umbilical cord
Condition: normal

Marker genes (6):
- Alcam (activated leukocyte cell adhesion molecule): reported as CD166; experiment (PMID 29087592)
- Cd34 (CD34 antigen): experiment (PMID 29087592)
- Eng (endoglin): reported as CD105; experiment (PMID 29087592)
- Pecam1 (platelet/endothelial cell adhesion molecule 1): experiment (PMID 29087592)
- Ptprc (protein tyrosine phosphatase receptor type C): experiment (PMID 29087592)
- Thy1 (thymus cell antigen 1, theta): reported as CD90; experiment (PMID 29087592)
